Organism: Macaca mulatta
Source: Gene Ontology annotations
Aspect: biological process
Evidence codes: IEA electronic annotation

Genes annotated directly (1):
- EFEMP2 (EGF containing fibulin extracellular matrix protein 2): involved in, IEA

GO term: positive regulation of smooth muscle cell-matrix adhesion
Any process that activates or increases the frequency, rate or extent of smooth muscle cell-matrix adhesion.
Identifier: GO:1905609
Synonyms: up regulation of smooth muscle cell-matrix adhesion; up-regulation of smooth muscle cell-matrix adhesion; upregulation of smooth muscle cell-matrix adhesion
Parent terms: is a positive regulation of cell-matrix adhesion; is a regulation of smooth muscle cell-matrix adhesion
Regulates: positively regulates smooth muscle cell-matrix adhesion
